18413733-Table2
Homo sapiens, Harmonizome dataset GeneSigDB Published Gene Signatures

Study: PMID:18413733
Link: http://genesigdb.org/genesigdb/signaturedetail.jsp?signatureId=18413733-Table2
Set type: PubMedID
Association: gene-PubMedID associations by PubMedID of publication reporting gene signature
Measurement: association by data aggregation

Genes (23):
MAL, PIGH, B4GALT1, OGDHL, ENPEP, RUBCNL, TUBB4A, ASMTL, OSMR, PAPSS2, CCNA1, ARMC7, GDAP1L1, NISCH, MCAM, DLL4, TUBG2, KIF1A, SSBP2, NTRK2, SFRP4, NPTX1, PAK3
